GO term: endocytic vesicle membrane
Species: Macaca mulatta
Database: Gene Ontology annotations
Description: The lipid bilayer surrounding an endocytic vesicle.
Identifier: GO:0030666
Parent terms: is a cytoplasmic vesicle membrane; is a bounding membrane of organelle; part of endocytic vesicle
Child terms with annotated genes: clathrin-coated endocytic vesicle membrane (14); phagocytic vesicle membrane (64)
Aspect: cellular component
Evidence codes: IEA electronic annotation

Genes annotated directly: located in, IEA (13):
CAMK2A, CAMK2B, CAMK2D, CAMK2G, CSF3R, DYNC1LI1, GRIA1, GRIA2, GRIA3, GRIA4, RAB11A, RAB11FIP3, SCARB2

Further genes annotated to more specific terms (78):
LOC720309, RAB8A, INPP5B, AP2M1, RAB23, SLC18A3, ATP6V0D1, MAMU-E, PIP4P2, CORO1A, RAB7A, RAB28, LOC106995452, ANXA3, RAB22A, RAB10, PIKFYVE, AP2A1, LAMP2, SLC11A1, LOC714964, HVCN1, LOC100426197, TAPBP, AP2S1,
VAMP7, MAMU-I, AP2A2, MAMU-A, LOC722711, MAMU-AG, H9H2Y6, SYT2, RAB20, RAB9A, A0A5F8A6E2, STON2, MAMU-B, EPS15, RAB34, OCRL, LOC723473, AREG, MAMU-F, LOC106996081, RAB7B, LOC720351, ATP6V0D2, AP2B1, TYRP1,
LOC715737, RAB9B, LOC719702, SLC15A2, MAMU-B18, TBC1D5, SLC48A1, SYT7, DNM2, SLC9A9, APPL2, RAB39A, TCIRG1, MAMU-A3, LOC106996676, SYT1, MPEG1, PIP4P1, DNM3, A0A5F8AGU7, LOC721575, LOC694372, RAB43, LOC720132, TLR2,
RAB8B, RAB31, HBEGF
